Organism: Rattus norvegicus
Source: Gene Ontology annotations
Aspect: molecular function
Evidence codes: ISO sequence orthology

Genes annotated directly: enables, ISO (5):
Ttll6, Ttll7, Ttll11, Ttll4, Ttll5

GO term: protein-glutamic acid ligase activity, initiating
Catalytic reaction: ATP + L-glutamate + L-glutamyl-[protein] = ADP + H+ + L-gamma-glutamyl-L-glutamyl-[protein] + phosphate.
Identifier: GO:0106437
Parent terms: is a protein-glutamic acid ligase activity
